# JUND (JunD proto-oncogene, AP-1 transcription factor subunit)

Organism: Homo sapiens
Source: ChEA3 tissue library, prostate
Content: genes co-expressed with the factor in samples of this tissue

Co-expressed genes (300):
JUNB, CSRNP1, NR4A1, RHOB, DUSP1, TNRC18, KLF2, ZFP36, FOS, FOSL2, JUN, PER1, MIDN, MYO15B, CEBPD, BICRA, PIM3, RP11-958N24.1, SRF, RP11-192H23.4, LTBP4, RASD1, PKD1, HIC1, GTPBP1,
MAFK, EGR1, TNS1, DMWD, SNRNP70, EXD3, KMT2B, BBS5, TUBGCP6, SOCS3, PKD1P1, EGR3, SAMD4B, MLLT6, KDM4B, SLC38A9, PKD1P6, WHRN, FOSB, ZBTB4, ATF3, GADD45B, IRS2, BTG2, CIC,
PNPLA7, LENG8, PIP5K1C, CH507-42P11.8, MZF1, ZSCAN18, MEF2D, PHLDB3, ARID5A, RP11-5A19.5, DTX2P1, PTGIS, SETD1B, EMILIN1, ADGRA2, PLEKHM1P1, MAU2, COL18A1, ANO7, FOXP4, KMT2D, CRISPLD2, GAK, RREB1, CYTH1,
KLF4, TNXB, C15orf40, METTL21A, NR4A3, SGSM2, ARHGEF17, MTMR3, SLC27A1, SIPA1L3, DMPK, LRP1, ZC3H7B, MIDEAS, CICP14, BOC, PLEKHO2, VEGFA, TOB2, PER2, TP53INP2, CUX2, SNED1, SYMPK, AKNA,
IRS1, PROB1, NFATC1, NCOR2, KLHL29, JPH2, GREB1, NISCH, SHC2, ADCY5, ULK1, CRY2, TEAD3, DIP2A, MECP2, PLXNB2, VMAC, MAPK8IP3, AMDHD1, FBXL8, TEP1, CBX7, C11orf96, PLIN4, FURIN,
ZNF516, EVC, TRAPPC12, MGRN1, CYTH2, HDAC4, CACNA1H, TRPM4, PTPRS, CYP2D6, GALNT17, CREBBP, BCL3, TRANK1, SLC25A25, UBALD1, COL4A4, SYT7, JPH4, SDK2, KDM6B, COL27A1, TNK2, SPEG, SLC12A4,
TSC22D2, BAHCC1, SGSH, TACC2, ADAM33, DOCK6, GIGYF1, NATD1, TRIB1, SHANK3, SEC16A, CABIN1, IER2, FBRS, ZZEF1, SLC22A20P, HDAC5, CSNK1D, ACOX3, EGLN2, PTPRN2, CACNA1C, HMCN2, BRD1, PLEKHG2,
RGS12, ZNF423, FOXF1, ZC3H4, CYBC1, LTBP3, NR4A2, NFIC, PRR12, GGA1, SIDT2, MNT, CCDC9, TOM1L2, LRCH4, PDZRN3, HELZ2, ZDHHC8BP, RTEL1-TNFRSF6B, KIF13B, PHF21B, GARRE1, RABEP2, ZHX2, EHMT1,
PIGL, CCDC57, CSRP1, PPP6R2, AUTS2, PICK1, MYOCD, FOXK1, SPTBN4, EFCAB12, PGPEP1, NPDC1, RAI1, COL14A1, RP11-274B21.3, CBFA2T2, SLC22A23, CGNL1, KATNIP, IGSF9B, BHLHE40, STAT3, INSR, SYNE1, CIITA,
FBLN1, SLC45A3, SETBP1, ELN, TAGLN, MAN2C1, PML, AP5Z1, ZBTB16, EBF4, CAMSAP3, SYNPO2, CNN1, TSPOAP1, MBD6, HSF4, ASPSCR1, HECTD4, SNX33, SH2B1, BAIAP2, RBMXL3, IQSEC1, SRCAP, SMTN,
ADD1, SRRM2, SIN3B, EP400, EGR2, PHLDB1, MYLK, FEZF2, SUN2, ZNF444, AKT2, SORBS1, TNS2, RP11-514P8.6, PPP1R12C, KANK2, SMG6, GALNS, ZFP36L2, RP11-216M21.1, SVIL, FBXW4, SORBS3, ZNF331, ITPKB,
KLF9, AC010970.2, CHRNA2, PNMA8B, DNAH1, MYO9B, FAM131A, FNBP1, PPP1R15A, NECTIN2, FLNA, DLGAP4, BCAM, SEMA4C, C2CD3, COL4A3, NCKAP5L, PPP1R13B, APBA3, BRD4, ADAMTS4, RBPMS, DTX2, ACACB, PPP1R12B
